# Human adenovirus 43 CR1-beta protein (gene: E3)

Organism: Homo sapiens
Source: Enrichr library Virus-Host PPI P-HIPSTer 2020
Set type: human proteins that interact, or are predicted to interact, with a virus or viral protein
Resource: http://phipster.org/

Genes (92):
ALPK2 ALPK3 APP ARHGEF4 ARRB2 ATM B2M BAG3 BARD1 BRCA1 BTNL10P CADM2 CD200R1L CD7 CD8A CDK2 CEACAM16 CEACAM21 CNTN6 CRTAM CSNK2A1 CTNNB1 DIAPH1 ECT2 EGFR
ELAVL1 ESAM ESR1 EZR FASLG FN1 GRB2 GSK3B HSPA5 ICOS IGFBP7 IGSF11 IGSF5 IL1RAPL1 ITGA4 JAM2 KAZALD1 KIR3DL1 KIR3DS1 LIG4 LILRB1 LILRB2 LILRB5 LSAMP MSN
MYBPC2 MYBPHL MYOT NBN NCR2 NRG2 PARP1 PARP4 PAXIP1 PDGFRL PSMD4 PTPRB RFC1 SCN2B SFN SIGLEC6 SLAMF7 SPEG SRC SRPK2 STAT1 STAT3 TMIGD1 TP53 TRA
TRB TREM2 TRGV3 TRIB3 TTN UBC UNC5A VCAM1 VSIG2 VSTM2B XRCC1 YWHAB YWHAE YWHAG YWHAH YWHAQ YWHAZ
